Organism: Mus musculus
Source: Enrichr library MGI Mammalian Phenotype 2017
Set type: genes associated with a phenotype

Genes (10):
- Cebpb (CCAAT/enhancer binding protein beta)
- Csf2 (colony stimulating factor 2 (granulocyte-macrophage))
- Cyp19a1 (cytochrome P450, family 19, subfamily a, polypeptide 1)
- Fads2 (fatty acid desaturase 2)
- Fzd4 (frizzled class receptor 4)
- Ghr (growth hormone receptor)
- Gja1 (gap junction protein, alpha 1)
- Pgr (progesterone receptor)
- Tshr (thyroid stimulating hormone receptor)
- Ube3a (ubiquitin protein ligase E3A)

Gene list: MP:0003356 impaired luteinization
